cellular response to nitrogen starvation
Candida tropicalis MYA-3404, Gene Ontology annotations

Any process that results in a change in state or activity of a cell (in terms of movement, secretion, enzyme production, gene expression, etc.) as a result of deprivation of nitrogen.

Identifier: GO:0006995
Parent terms: is a cellular response to starvation; is a cellular response to nitrogen levels
Aspect: biological process
Evidence codes: IEA electronic annotation

Genes annotated directly: acts upstream of or within, IEA (8):
- CTRG_00217 (autophagy protein)
- ATG1 (serine/threonine protein kinase)
- RHB1 (putative GTPase)
- GCN4 (amino acid starvation-responsive transcription factor)
- MBF1 (Mbf1p)
- CTRG_00809 (serine/threonine protein kinase regulatory subunit)
- CTRG_04475 (phosphoinositide binding protein)
- GTR1 (Rag GTPase)
